NB3-2 lineage neuron
Drosophila melanogaster, Alliance of Genome Resources curated wild-type expression

Any neuron that develops from neuroblast NB3-2 at any stage of life.

Identifier: FBbt:00048930
Synonyms: lineage 7 neuron; NB3-2 lineage neuron
Parent terms: is a ectodermal derivative; is a CNS neuron
Child terms with annotated genes: NB3-2 lineage primary neuron (4)

Genes expressed here (2):
- Dbx (Dbx): (adult stage, in situ reporter) PMID:32216875
- ey (eyeless): (adult stage, in situ reporter) PMID:32216875

Further genes annotated to more specific terms (4):
B-H1, exex, gsb-n, tj
